# intellectual disability and myopathy syndrome

Organism: Danio rerio
Source: Alliance of Genome Resources disease annotations
Evidence codes: IEA electronic annotation

A syndrome characterized by global developmental delay with mildly impaired intellectual development, hypotonia, muscle weakness and fatigue, and abnormalities in brain white matter that has material basis in homozygous or compound heterozygous mutation in the ABCC9 gene on chromosome 12p12.

Associated genes (1):
- abcc9 (ATP binding cassette subfamily C member 9): implicated via orthology, IEA based on ABCC9 (Hsa)

Identifier: DOID:0070600
Synonyms: ABCC9-related intellectual disability and myopathy; AIMS; IDMYS
Parent terms: is a intellectual disability; is a syndrome; is a Leukoencephalopathies; is a Muscle Hypotonia
